GO term: tRNA N(6)-L-threonylcarbamoyladenine synthase activity
Species: Macaca mulatta
Database: Gene Ontology annotations
Description: Catalysis of the reaction: L-threonylcarbamoyladenylate + adenine(37) in tRNA = AMP + N(6)-L-threonylcarbamoyladenine(37) in tRNA.
Identifier: GO:0061711
Synonyms: N(6)-L-threonylcarbamoyladenine synthase activity; t6A synthase activity
Parent terms: is a acyltransferase activity, transferring groups other than amino-acyl groups; is a catalytic activity, acting on a tRNA
Aspect: molecular function
Evidence codes: IEA electronic annotation

Genes annotated directly (2):
- OSGEPL1 (O-sialoglycoprotein endopeptidase like 1): enables, IEA
- OSGEP (O-sialoglycoprotein endopeptidase): enables, IEA
